Set: AZATHIOPRINE
Species: Homo sapiens
Database: Harmonizome dataset DGIdb Drug Targets 2026
Description: A thiopurine that is 6-mercaptopurine in which the mercapto hydrogen is replaced by a 1-methyl-4-nitroimidazol-5-yl group. It is a prodrug for mercaptopurine and is used as an immunosuppressant, prescribed for the treatment of inflammatory conditions and after organ transplantation and also for treatment of Crohn's didease and MS. (Chemical Entities of Biological Interest Ontology, CHEBI_2948)
Link: https://dgidb.org/results?searchType=drug&searchTerms=AZATHIOPRINE
Set type: drug
Association: protein-drug associations by data aggregation and curation
Measurement: association by data aggregation

Genes (42):
PACSIN2 MOCOS PTPN2 SUCLA2 NUDT15 AOX1 MSH3 IL23R NPPA PPAT FTO RAC1 CASP9 ADK HLA-DQA1 GSTM1 IMPDH2 IMPDH1 TSHB RRM1 ABCC4 SLC29A1 F9 IL17A TPMT
DHFR SERPINE1 PTH HLA-DRB1 TYMS HBB ABCC1 ABCB1 CYP2C9 CYP2C19 CYP1A2 ATAD5 CYP2D6 IDH1 CYP3A4 TP53 NFE2L2
